# dicyclomine

Organism: Homo sapiens
Source: DSigDB
Evidence: approved drug, ChEMBL activity

Targets (5):
- CYP1A2 (cytochrome P450 family 1 subfamily A member 2): AC50 3981.07 nM; AC50 12589.2 nM
- CYP2D6 (cytochrome P450 family 2 subfamily D member 6 (gene/pseudogene)): Potency 5011.9 nM; Potency 7943.3 nM; AC50 7943.28 nM; AC50 5011.87 nM
- CYP3A4 (cytochrome P450 family 3 subfamily A member 4): AC50 2511.89 nM; Potency 5011.9 nM; AC50 5011.87 nM; Potency 2511.9 nM
- DRD1 (dopamine receptor D1): Potency 14125.4 nM
- EHMT2 (euchromatic histone lysine methyltransferase 2): Potency 33587.5 nM
